BICR56 UPPER AERODIGESTIVE TRACT
Homo sapiens, Enrichr library Cancer Cell Line Encyclopedia

Set type: genes highly expressed in a cancer cell line relative to other lines
Resource: https://portals.broadinstitute.org/ccle/home

Genes (221):
A2ML1, ABCA12, ADAMTSL4, ADGRF4, ADHFE1, AK8, ALOXE3, APOBEC3A, ARHGEF37, ARL10, ARSI, ARTN, ATF3, ATG9B, ATOSB, B3GNT8, BPIFC, C1orf74, CALML3, CAMK2A, CAPNS2, CARD14, CCL20, CD14, CD300LD-AS1,
CDKN2B, CDSN, CEACAM19, CERS3, CES4A, CFAP53, CLCA4, CRCT1, CTRC, CXCL14, CXorf58, CYB561A3, CYB5R1, DAB2IP, DAPK2, DEFB1, DEPP1, DHRS12, DKFZP434J0226, DNAJB1, DQX1, DSC3, DSG3, DUOX1, DUOX2,
DUOXA1, ENTPD3, FAM181A-AS1, FAXDC2, FEM1B, FOLR3, FUT3, FYB1, GABARAPL3, GABRP, GARIN3, GAST, GDPD2, GJB5, GPCPD1, HBEGF, HES2, HHLA1, HSD17B1, HSPB3, HYAL1, IFNA5, IGFL1, IGHE, IL1A,
IL1B, IL1RN, IL20RB, IL36G, IQUB, IRF6, IRX4, ITPKC, IVL, KLK5, KLK7, KLK8, KLK9, KPNA4, KRT13, KRT14, KRT15, KRT16, KRT17, KRT31, KRT6A, KRT6B, KRT6C, KRT75, KRTAP3-1,
KRTAP4-1, KRTAP4-5, KRTAP8-1, LCE3D, LINC00319, LINC00475, LOC100129935, LOC100131366, LOC100272228, LOC100286922, LOC100505515, LOC100505619, LOC100505664, LOC100505668, LOC100505839, LOC100505930, LOC100505963, LOC100506348, LOC100507378, LOC100507675, LOC100628307, LOC285423, LOC402160, LOC441025, LOC647323,
LOC728978, LYLDT1, LYPD5, MARCO, MIR205, MMP12, MXD1, MYL7, NCK1, NECTIN4, NIPAL4, NLRP10, NOD2, NWD2, OR6B1, OR8G2P, P2RX2, PCDHA5, PDZK1IP1, PER1, PGLYRP3, PGLYRP4, PI3, PKP1, PLA2G4F,
PNLIPRP3, PPIL6, PRSS22, PTAFR, PTK6, PYY2, RAET1E, RAPGEFL1, RHCG, RNASE7, RNF39, RTP3, S100A12, S100A7A, S100A8, S100A9, SACK1A, SACK1B, SACK1C, SBSN, SEC14L2, SERPINA3, SERPINB13, SERPINB3, SERPINB4,
SERPINB7, SERPINB9P1, SERPING1, SH3TC2, SLC19A4P, SLC2A9, SLC39A2, SLC52A1, SLC6A14, SNCG, SOX15, SPINT3, SPRR1A, SPRR1B, SPRR2A, SPRR2C, ST6GALNAC2, TCP11L2, TGM1, TGM5, TICAM1, TINCR, TLR2, TMEM132A, TMEM40,
TMEM79, TMPRSS11E, TNFSF11, TP53AIP1, TPSD1, TRARG1, TREM1, TSBP1, TYMP, UBAP1, UBQLN3, VNN1, VNN3P, WFDC12, WFDC5, WNT4, XDH, XG, ZNF117, ZNF750, ZSCAN4
